cyclin e1-cdk2 complex
Homo sapiens, Harmonizome dataset COMPARTMENTS Text-mining Protein Localization Evidence Scores

A protein complex consisting of cyclin E1 and cyclin-dependent kinase 2 (CDK2). Cyclins are characterized by periodicity in protein abundance throughout the cell cycle. Cyclin-dependent kinases represent a family of serine/threonine protein kinases that become active upon binding to a cyclin regulatory partner. (Gene Ontology, GO_0097134)

Set type: cellular component
Association: protein-cellular component associations from automated text-mining of biomedical literature
Measurement: association by text-mining

Genes (13):
- CCNE1 (cyclin E1)
- CHD8 (chromodomain helicase DNA binding protein 8)
- CCNE2 (cyclin E2)
- CDK2 (cyclin dependent kinase 2)
- CDK6 (cyclin dependent kinase 6)
- CDC25A (cell division cycle 25A)
- CDKN1A (cyclin dependent kinase inhibitor 1A)
- CDKN1B (cyclin dependent kinase inhibitor 1B)
- CCND1 (cyclin D1)
- CDK4 (cyclin dependent kinase 4)
- CDKN2B (cyclin dependent kinase inhibitor 2B)
- TGFB1 (transforming growth factor beta 1)
- CIB1 (calcium and integrin binding 1)
